# CEBPB 26923725 Chip-Seq HEMANGIOBLAST Mouse

Organism: Mus musculus
Source: Enrichr library ChEA 2022
Set type: target genes near binding peaks of a transcription factor in ChIP experiments
Resource: https://maayanlab.cloud/chea3/

Genes (486):
A4galt, Abcc5, Abl2, Acbd3, Acsl6, Adam29, Adamts2, Add2, Adk, Adprhl1, Adra1a, Agfg1, Agps, Agxt2, Ahcyl2, Akap10, Akap6, Akt2, Alox12, Alpk2, Angptl7, Hap1, Aplp2, Apoa1, Apold1,
Arhgap24, Arhgap26, Arhgef1, Ark2c, Arl4a, Arl6ip6, Arpc2, Arrb2, Art4, Asgr2, Atad5, Atf1, Atg7, Atoh7, Atp10b, Atp2a2, Atp6ap2, Atp8a2, Auh, Auts2, Axin2, B3gat2, Baiap2l1, Bbx, Bcan,
Bcas1, Bcl11a, Blk, Bmp7, Bptf, Brdt, Brip1, Btbd17, Cables1, Cacna1e, Camk2d, Camk2n2, Camta1, Cask, Cav1, Cbfa2t3, Cbln4, Ccdc90b, Ccnd3, Ccnyl1, Cd109, Cd9, Cdc14b, Cdc42bpa, Cdc42ep5,
Cdcp2, Cdh11, Cds1, Cenpf, Cep135, Ces1g, Chchd4, Chst1, Clcc1, Cldn23, Clip2, Clrn3, Cmc1, Cmtm7, Cnnm1, Cntln, Cntn2, Cntnap4, Cntrob, Cog3, Cox7a2l, Cpne4, Crh, Cse1l, Csmd1,
Cuzd1, Cxcr5, Cxcr6, Cyb5r2, Cyb5r3, Cyp2r1, Dab1, Dcun1d4, Ddx10, Dlg2, Dlgap1, Dlgap2, Dlst, Dlx3, Dmxl1, Dnm3, Dock7, Dok5, Dscam, Dtnb, Dtnbp1, Dusp22, Dyrk2, E2f6, Efnb2,
Ehd3, Eif2ak3, Eif2s2, Eif4e, Elfn1, Elovl4, Enpp6, Erap1, Eri1, Exoc6, Extl2, F7, Fam161a, Fam181b, Fam20c, Fam98b, Fank1, Farsb, Fbxl17, Fbxl20, Fbxo46, Fdx1, Fezf2, Fgf20, Fggy,
Fhad1, Fhit, Flcn, Fnbp1, Fnbp1l, Foxa2, Foxb1, Foxd2, Foxd3, Foxl1, Foxp1, Foxq1, Fscb, Fstl4, Fzd10, Gadd45a, Gal3st3, Galm, Galntl6, Gap43, Gata2, Gata3, Gcm2, Ghsr, Gldn,
Gng13, Gorab, Gpd2, Gphn, Gpm6b, Gpr151, Grik3, Grm8, Gstm2, Gtf3a, Hapln1, Hcn4, Hdac9, Heatr5a, Hgsnat, Hk2, Hmgxb3, Hs3st3b1, Hsbp1, Hsd17b2, Igfbp2, Igsf11, Igsf21, Il15, Il1b,
Impg1, Inpp4b, Irf5, Irs1, Irx3, Itgae, Itgb1bp1, Ivns1abp, Jak1, Kcna4, Kcnj2, Kcnj6, Kcnk3, Kcnn3, Kctd15, Kctd5, Kdm1a, Kdm3b, Kdm5a, Kdm5b, Kif26b, Klf12, Klf2, Klf6, Klhl17,
Klhl24, Krr1, Leprot, Lpar3, Lrig1, Lrpap1, Lrrc17, Lrrc3b, Lrrc4c, Lrrc52, Lrrc9, Mab21l2, Maml3, Map3k8, Map4k4, Mast2, Mbtps1, Mcm3, Mctp2, Mdga1, Meis2, Mfhas1, Mgat5b, Minpp1, Mlf1,
Mllt3, Mlycd, Mocs3, Mphosph6, Mphosph8, Mrap2, Mrm1, Mrpl14, Msh2, Mtrr, Mtx2, Mycbpap, Mycn, Myl12b, Myl2, Myl9, Ncam2, Nckap5, Ncor1, Ndfip1, Ndfip2, Drg1, Neurog3, Nkain1, Nmur1,
Nom1, Notch3, Nptx1, Nr2e1, Nr2f2, Nr3c2, Nr5a2, Nrip1, Ntm, Ntn1, Ntng1, Nuf2, Numb, Nup210, Nup210l, Nup214, Nup35, Nup54, Nvl, Oca2, Ola1, Omd, Onecut1, Oprm1, Osbp,
Otoa, Otp, Oxgr1, Oxr1, Parp11, Parp16, Patl1, Pax7, Pbld1, Pde6c, Pdzd2, Pgap1, Phf21a, Phkb, Pias3, Pik3r1, Pim1, Pkig, Pla2g2a, Pla2g4a, Plcb4, Plcg2, Pld5, Plekhg6, Plekhj1,
Polm, Pou6f2, Ppp1r14d, Ppp1r1c, Prdm9, Prf1, Prickle2, Prima1, Prkaca, Prkd1, Prodh, Prr15, Prtg, Psmc4, Ptgds, Ptgs2, Ptp4a2, Ptprk, Rab26, Rab32, Rad23b, Ranbp6, Ranbp9, Rap1gap, Rbms1,
Rcor1, Rev3l, Rfng, Rgma, Rgs6, Rnd3, Rnf220, Rnf7, Rpap3, Rpl4, Runx1, S100a8, Scn1a, Sec16a, Serpinb8, Sertad1, Setd5, Setd7, Sf3b2, Sh3gl3, Sh3pxd2b, Shisa9, Shmt2, Shroom3, Sir2l1,
Slc12a8, Slc16a1, Slc18a3, Slc1a3, Slc1a4, Slc23a2, Slc25a26, Slc25a28, Slc30a5, Slc35b3, Slc6a7, Slc7a1, Slc8a1, Slc9a3, Slco4c1, Slit1, Smad3, Smad6, Smarca2, Smarca5, Smc5, Smg6, Snd1, Sntg1, Socs5,
Sox6, Sp1, Spaca3, Spats2, Spdya, Spo11, Spock2, Spon1, Sppl3, Sspn, St14, St3gal1, St8sia4, Stk24, Stoml3, Strada, Styxl1, Susd4, Synpr, Syt7, Taf1b, Tbc1d1, Tbc1d16, Tbc1d2b, Tbca,
Tbl1xr1, Tbx18, Tbx2, Tbx4, Tcp11l1, Tesc, Tex264, Thap1, Thap6, Thnsl2, Thoc1, Thsd4, Timm22, Tmem114, Tmem135, Tmem161a, Tmem18, Tmem33, Tmem45b, Tmem47, Tnk1, Tnn, Tox3, Trib1, Trim29,
Trim32, Trim36, Trim58, Trim71, Trim9, Triml1, Tsc22d1, Tshz3, Tsn, Ttc29, Tusc3, Twist2, Txndc11, Umodl1, Unc5d, Usp29, Usp31, Usp7, Vma22, Vps25, Vti1a, Vwa2, Wasl, Wfdc1, Wipf2,
Wnt2b, Yipf5, Ywhaq, Zbtb10, Zc3h12a, Zdhhc7, Zfand3, Zfhx3, Zfpm1, Zkscan2, Zp2

Study: PMID:26923725
